Organism: Homo sapiens
Source: Harmonizome dataset HMDB Metabolites of Enzymes
Set type: metabolite
Association: protein-metabolite associations by manual literature curation
Measurement: association by literature curation

Genes (34):
CD36, APOB, APOA1, CETP, CPT1B, MTTP, LIPA, PNLIPRP1, DGAT1, MOGAT3, SLC27A1, LIPC, CES1, CPT1A, PNPLA3, APOC3, DGAT2, PNPLA4, LIPE, APOA4, P4HB, CPT2, MGLL, PNLIP, LPL,
LIPG, APOE, MOGAT1, PLB1, PNLIPRP2, CEL, LIPF, APOA5, MOGAT2

Set: TG(20:1(11Z)/20:3n6/20:2n6)
Link: http://www.hmdb.ca/metabolites/HMDB50648
